Organism: Homo sapiens
Source: Harmonizome dataset Rummagene Transcription Factor Associations 2026
Set type: transcription factor
Association: gene-transcription factor associations from automated text-mining of biomedical literature
Measurement: association by text-mining

Genes (21):
- MFHAS1 (multifunctional ROCO family signaling regulator 1)
- MPL (MPL proto-oncogene, thrombopoietin receptor)
- MTOR (mechanistic target of rapamycin kinase)
- MYC (MYC proto-oncogene, bHLH transcription factor)
- MYD88 (MYD88 innate immune signal transduction adaptor)
- NF1 (neurofibromin 1)
- NOTCH1 (notch receptor 1)
- NOTCH2 (notch receptor 2)
- NPM1 (nucleophosmin 1)
- NRAS (NRAS proto-oncogene, GTPase)
- NT5C2 (5'-nucleotidase, cytosolic II)
- PALB2 (partner and localizer of BRCA2)
- PAX5 (paired box 5)
- PDGFRA (platelet derived growth factor receptor alpha)
- PDGFRB (platelet derived growth factor receptor beta)
- PHF6 (PHD finger protein 6)
- PIK3CA (phosphatidylinositol-4,5-bisphosphate 3-kinase catalytic subunit alpha)
- PIK3CD (phosphatidylinositol-4,5-bisphosphate 3-kinase catalytic subunit delta)
- PIM1 (Pim-1 proto-oncogene, serine/threonine kinase)
- PLCG2 (phospholipase C gamma 2)
- PPM1D (protein phosphatase, Mg2+/Mn2+ dependent 1D)

Gene set: PMC12592837-CNCR-131-e70166-s001.docx-2-MEF2B_MEF2B
Study: PMC12592837
